Insulin-like receptor signaling pathway core components (INS-C)
Drosophila melanogaster, FlyBase signaling pathways

Identifier: FBgg0000904
Parent terms: subgroup of Insulin-like receptor signaling pathway (INS)

Members (29):
Akt, chico, cnk, drk, Dsor1, fkh, foxo, Glyp, HDAC4, Ilp2, Ilp3, Ilp5, Ilp6, InR, Lnk, mTor, Myc, Pdk1, Pi3K21B, Pi3K92E, raptor, Rheb, rl, S6k, Sik2,
Sik3, sima, tgo, Thor
